Organism: Danio rerio
Source: FishEnrichr library GO Biological Process 2018
Set type: genes annotated to a Gene Ontology biological process

Genes (46):
- ccl20a
- ccl25a (C-C motif chemokine ligand 25a)
- il1b (interleukin 1, beta)
- cxcl18b (chemokine (C-X-C motif) ligand 18b)
- s1pr4 (sphingosine-1-phosphate receptor 4)
- pik3cg (phosphatidylinositol-4,5-bisphosphate 3-kinase, catalytic subunit gamma)
- rac2 (Rac family small GTPase 2)
- ccl34b
- ccl32a
- nsmaf (neutral sphingomyelinase (N-SMase) activation associated factor)
- LOC100334604
- LOC101884623
- si:rp71-17i16
- ccl38
- ccl20b (C-C motif chemokine ligand 20b)
- LOC101883994
- cxcl32b
- aanat2 (aralkylamine N-acetyltransferase 2)
- lyn (LYN proto-oncogene, Src family tyrosine kinase)
- ccl39.6 (chemokine (C-C motif) ligand 39, duplicate 6)
- rac1a (Rac family small GTPase 1a)
- srp54 (signal recognition particle 54)
- cxcl8a (C-X-C motif chemokine ligand 8a)
- cxcl20 (chemokine (C-X-C motif) ligand 20)
- tnfrsf1a (tumor necrosis factor receptor superfamily, member 1a)
- lta4h (leukotriene A4 hydrolase)
- cxcl11.7 (C-X-C motif chemokine ligand 11, tandem duplicate 7)
- ccl44 (chemokine (C-C motif) ligand 44)
- spint1a (serine peptidase inhibitor, Kunitz type 1 a)
- trim33 (tripartite motif containing 33)
- cxcl8b
- LOC100002392 (chemokine CCL-C17a)
- wasb (WASP actin nucleation promoting factor b)
- ccl25b (C-C motif chemokine ligand 25b)
- ccl38a
- myd88 (MYD88 innate immune signal transduction adaptor)
- duox (dual oxidase)
- cxcr2 (C-X-C motif chemokine receptor 2)
- LOC567656
- cxcl19 (chemokine (C-X-C motif) ligand 19)
- ccl36
- xcl32a
- ccl35
- ccl19b (C-C motif chemokine ligand 19b)
- csf3b (colony stimulating factor 3 (granulocyte) b)
- ccl19a

Set: neutrophil chemotaxis (GO:0030593)
